# PMC3130491__F4

Organism: Homo sapiens
Source: Harmonizome dataset PFOCR Pathway Figure Associations 2024
Set type: pathway
Association: protein-pathway associations extracted from figures in published literature
Measurement: association by literature curation

Schematic of leptin intracellular signaling through the STAT3 and PI3K-PDE3B-cAMP pathways in the hypothalamus (Pathway Figure Optical Character Recognition, )

Genes (7):
IRS1 POMC JAK2 SOCS3 PDE3B NPY STAT3

Study: PMC3130491
Link: https://pfocr.wikipathways.org/figures/PMC3130491__F4.html
